Neotamias panamintinus: curated Gene Ontology annotations
Source: UniProt-GOA
Evidence codes: ISS sequence or structural similarity

mitochondrial inner membrane (cellular component, GO:0005743)
- MT-CYB (Cytochrome b): located in, ISS
